Organism: Homo sapiens
Source: Enrichr library Rare Diseases GeneRIF ARCHS4 Predictions
Set type: genes associated with a disease
Resource: https://www.ncbi.nlm.nih.gov/gene/about-generif

Genes (200):
XPO6 GNAI2 CD53 LRCH4 DEF6 IL6R PTPRC NCF2 ARHGAP30 DOCK8 GMIP TMC8 IRF1 PIK3CD SHKBP1 CSK PSD4 HK3 LCP1 LILRA2 SLC12A6 STAT6 LYN MYD88 RASAL3
INPP5D HLA-E TAP1 DOK2 AP5B1 ADAM8 RIPOR2 TNFRSF1B THEMIS2 HLA-B MYO9B CYTH4 NCF4 AOAH HLA-C RASA3 CD4 ADGRE2 COTL1 TCIRG1 NOD2 EVI2B SIPA1 APBB1IP CD300LB
LRRC25 FMNL1 CCDC88B PLCB2 ARHGAP25 MYO1F IL10RA STXBP2 IKZF1 TBC1D10C PTPN6 TBXAS1 MYO1G CORO1A ARRB2 PIK3R5 TLR2 LIMD2 FGR ARHGAP4 ABTB1 RNF149 TRAF3IP3 FGD3 ITGAM
CSF2RB LITAF TAGAP NADK SELPLG GIMAP4 RNF166 RGS14 FPR1 ARHGEF1 RPS6KA1 STK4 CORO7 GBP2 NBEAL2 TXNIP OSCAR P2RY13 C5AR1 ADGRE5 SH3BP1 EFHD2 ARHGAP9 JAML LSP1
LILRB3 PPP1R18 DOK3 ABCA7 TNFRSF14 ELF4 STAT5B VASP NCF1C MPEG1 ICAM3 RHOG GRK2 NCF1B NCKAP1L GRK6 LILRA1 STX11 SIRPB1 UNC13D R3HDM4 ADCY7 CTSS TMC6 LCP2
PLEKHO2 LILRA6 ITGAX ARAP1 WAS NLRC5 SIGLEC9 CASP4 KLF13 STK10 SSH2 IL16 SELL NFAM1 RELT DPEP2 ACAP1 PSTPIP1 VAV1 SUN2 APOBR ITGAL ALOX5 BTN3A1 ATG16L2
TMEM71 CD37 CYTH1 ZDHHC18 DOCK2 DENND1C LAPTM5 SIRPB2 RASGRP4 C11orf21 LGALS9 AKNA RASSF5 CYBA FERMT3 RAC2 ETS1 RUNX3 ARHGAP27 PPM1M RIN3 TLR8 LILRB2 HLA-A HCLS1
PRKCD GIMAP1-GIMAP5 TGFB1 CD3E TNFRSF10C JAK3 PTAFR SMAP2 IL17RA FYB1 HCK PILRA PARVG RASGRP2 VSIR SPI1 CFP GPSM3 MOB3A ARHGAP45 WIPF1 SASH3 CDC42SE1 NCF1 ARPC1B

Gene list: ZAP-70 deficiency
